microRNA set: PLEKHO1
Species: Homo sapiens
Database: miEAA, NPInter mature

microRNAs (2):
- hsa-miR-149-3p
- hsa-miR-212-5p
